# cortical microtubule

Organism: Nakaseomyces glabratus CBS 138
Source: Gene Ontology annotations
Aspect: cellular component
Evidence codes: IEA electronic annotation

Arrays of microtubules underlying and connected to the plasma membrane in the cortical cytosol.

Genes annotated directly (3):
- CAGL0H09438g: located in, IEA
- CAGL0I07029g: located in, IEA
- KAR3 (Kar3p): located in, IEA

Identifier: GO:0055028
Parent terms: is a cytoplasmic microtubule; part of cortical microtubule cytoskeleton
